# SNU308

Organism: Homo sapiens
Source: Harmonizome dataset CCLE Cell Line Gene Expression Profiles
Set type: cell line
Association: gene-cell line associations by differential expression of gene across cell lines
Measurement: gene expression by microarray

cell line derived from biliary_tract (Cancer Cell Line Encyclopedia)

High expression (246):
CDC7, NUBP1, RTCA, TRMT13, TENM1, METTL4, EXTL2, ZNF644, ZC3H7A, DBT, BCAR4, SLC71A1, SNX7, LHX6, MPPE1, MAJIN, AGL, DNTTIP2, HAS3, SDSL, SLC35A3, PLAC1, PANX3, SLC30A7, KRT4,
DR1, PRPF40B, GSPT1, DKFZP434A062, RBM19, SNN, C1QB, GPC1, RFT1, TCOF1, KRTAP4-4, TGFBR3, IL36G, PPP4R4, PPP4R1, ASB2, CBR1, ALDH3A1, RNF31, NAPG, IL1RN, CEP20, CABYR, GCLM, FAM216B,
LOC100128176, FXYD3, PALB2, RMI2, NDUFA8, C4orf36, ZNF778, GABRG2, RABGGTA, MICALL2, TMEM216, LOC100630918, LOC401068, GALNTL5, SPMAP2, OSGIN1, HS3ST6, AADAC, CBR3, CBX3P2, LHFPL4, LINC00615, PSMG2, REEP4, PTPN23,
LVRN, KCP, DIPK1A, DEXI, PRM2, LYLDT1, SASS6, SLC27A4, GSX2, TRPM6, ZDHHC18, LRRFIP2, ABCD3, RPRD1B, INA, SLC7A11, CNTN1, MED27, VSNL1, RWDD2B, FEZF2, LDAF1, ALS2CL, BLCAP, MAEL,
TSR2, TKT, LPP-AS2, ENTPD3, FGFBP1, ADH7, NRARP, OR2F2, GPR153, DHRS9, TANGO6, METAP1, DPH5, KRT31, UQCRC1, LOC100506319, FBXO27, GCLC, N4BP1, NXF5, MAP3K6, LITAF, VILL, AKR1B10, NUDT16L2P,
STK24, USH1G, MIR4500HG, NMRAL2P, ABO, NAIF1, FLJ39080, GRHL3, AGAP11, APEX2, CLEC16A, DDX31, DHDH, TMEM184A, FBLIM1, RHCG, CHMP1B, FAM133A, SCGB1A1, SPIRE1, LIFR-AS1, TKTL1, SFMBT1, GSR, LOC100131564,
UPP1, BLTP2, WWTR1-AS1, LAD1, EGFL6, SRGAP3, KATNBL1, FST, LOC284950, IL4R, RXRA, LOC100652999, KCTD1, TXNDC11, GLTP, ADIRF, VAPA, ADH5, SLITRK1, ERAL1, CCL22, PARN, LOC100506272, MST1R, VENTX,
AP3B1, HHLA1, MAGEB1, CTU2, GAGE1, CCDC63, SERPINB13, KRT6A, THRB, ADAM3A, LPCAT4, SHROOM1, MMP28, IZUMO2, ST7-OT4, SPOCK3, SMUG1, CSNK1A1, REG3A, MIR205HG, E2F4, FHIP2B, PCDHA3, LOC100507283, DRC4,
DIABLO, ZDHHC12, LOC400655, SEMA3F, SPP1, C15orf32, INGX, TMEM221, OR4N4, ARHGEF5, IFRD2, HRCT1, NFATC2IP, CCDC51, SQSTM1, SPTLC1, TUFM, ACVR1C, PCDH1, SDC1, HES2, FAM131B, TBX6, MYH7, ASIP,
SLC2A9, KCNH8, VWF, RALBP1, LOC728084, G6PD, GNL3L, SSH1, CMTM1, CTDSPL, LOC100506286, HNRNPL, LCMT1, HRH4, AFG3L2, CDC14A, LRRC8A, UTP4, CYP11B1, MEFV, ABCC5

Low expression (190):
ZFP57, SRY, MYH15, LOC731424, TPT1, UBR3, KCNK2, CDKN2AIP, SREK1IP1, SNRPB2, ARID2, IRAK4, ANO6, TTC33, SCN4A, GCC2, TARS3, TRIM61, ARFRP1, STARD9, PLEKHA8P1, SERPINI2, GRAP, SRP9, SPP2,
KIRREL3, FBXL8, LUC7L, C15orf61, PUS7L, ASXL1, MAP7D3, JAKMIP1, EPS15, PIK3C3, CCL4, CFAP410, NSG2, PHF3, MOSPD2, FAM193A, NEUROD2, EIF3M, MIS12, RWDD2A, ZNF184, KCTD20, ZNF599, CHST1, DRAXIN,
CALHM3, IFT172, MED17, HSPA13, LOC100128554, PABPC3, CUL9, ZNF496, LOC285768, B3GALT5, MLNR, KCTD17, DCPH1, METTL21EP, ZNF318, LOC100507461, USP33, GID4, ZSCAN23, SORCS1, TCFL5, AMZ2P1, RFXAP, DACT2, TEX26-AS1,
TBCE, DZIP1L, SPINDOC, OSBPL2, LOC100506014, KRT1, ALOX5AP, ARID3A, ATP6AP2, NANP, POMP, FAM8A1, SCNN1D, ZNF37A, HCFC1R1, SRSF11, NIPSNAP2, PGRMC2, CRLS1, SAXO4, ZNF204P, ZNF251, BKGD, DXO, GTF2B,
TSNAX, TRMU, SOX17, RABGGTB, SELENOF, TRAPPC13, PPM1D, ACKR1, PDE8B, L1TD1, CUTA, RP9, TAF11, TMEM117, RNF215, SAP30, ESS2, LRRC41, KCNA5, TIPRL, CALR3, PPP1R2C, CR1L, MARCHF8, GZMA,
TBATA, AKAP17A, KRTAP2-4, KALRN, LOC100506790, UBE2D1, DCHS1, DGLUCY, POLR3F, FBLN7, OPRPN, HAUS1, CLC, CCDC117, NDUFA7, BRME1, ZYG11B, ZBTB35, ACTG2, IL36A, PQBP1, PTEN, SRARP, DCC, VNN2,
AMBN, ANKRD54, TRIM40, HPR, RNF175, DDX59, PIN1P1, SEL1L2, CCL16, TECTA, FASTKD3, TMEM213, IPO7, PPID, SPAG8, FLYWCH2, RB1CC1, INE1, HMGB4, SMIM26, BBIP1, KANSL1-AS1, MTMR6, YIPF4, MICU2,
UBE2L3, PRP4K, CD320, HAND2, SEMA6D, KIFAP3, GIPR, PANK1, CADM3, JMJD6, SIT1, AOX1, UBASH3A, ANKRD35, RPS6KA2
